Organism: Rattus norvegicus
Source: Rat Genome Database disease ontology annotations
Evidence codes: ISO sequence orthology

Genes annotated directly (1):
- Hk1 (hexokinase 1): ISO from OMIM; ISO from ClinVar PMID:25190649

Disease: retinitis pigmentosa 79
A retinitis pigmentosa that has material basis in heterozygous mutation in the HK1 gene on chromosome 10q22.
Identifier: DOID:0061108
Synonyms: RP79
Parent terms: is a autosomal dominant disease; is a retinitis pigmentosa
